Organism: Homo sapiens
Source: Harmonizome dataset MiRTarBase microRNA Targets
Set type: microRNA
Association: target gene-microRNA associations from low-throughput or high-throughput microRNA targeting studies
Measurement: association by data aggregation

Genes (66):
BCL2A1 BGLAP BRCA1 BRCA2 C1orf21 CCNA2 CCR9 CD40LG CDKN1A CDKN3 CFH CXCL8 CXCR4 EGFR EPSTI1 ERBB4 FADD FAF1 FAS GIMAP4 HSPA1A IFI27 IFI44 IFI44L IFIT1
IFIT3 IFIT5 IFITM1 IFITM3 IRAK1 IRAK2 IRF7 ISG15 ITGB2 ITGBL1 KIF22 L1CAM LINC00304 MSC MTA2 MTUS2 MX2 NFKB1 NMI OASL OLFML2A OSBPL1A PA2G4 PPP1R1C RGS13
ROCK1 RSAD2 SAMD9L SLPI SMAD4 SNTG2 SPATS2L SPP1 STAT1 STON2 SYT12 TLR2 TLR4 TRAF6 TRIM22 WASF2

Set: hsa-miR-146a-5p
Link: http://mirtarbase.mbc.nctu.edu.tw/php/detail.php?mirtid=MIRT000006
